chromatin silencing complex
Danio rerio, Gene Ontology annotations

Any protein complex that mediates changes in chromatin structure that result in transcriptional silencing.

Identifier: GO:0005677
Parent terms: is a nuclear protein-containing complex
Aspect: cellular component
Evidence codes: IBA biological aspect of ancestor; IEA electronic annotation

Genes annotated directly (4):
- bahd1 (bromo adjacent homology domain containing 1): part of, IBA
- suz12a (SUZ12 polycomb repressive complex 2 subunit a): part of, IBA
- suv39h1b (SUV39H1 histone lysine methyltransferase b): part of, IEA
- suz12b (SUZ12 polycomb repressive complex 2 subunit b): part of, IBA
